# DIDO1 (death inducer-obliterator 1) (part 2 of 2)

Organism: Homo sapiens
Source: TFLink, small- and large-scale evidence

Targets, continued:
ZSWIM8 GEMIN7 PXMP2 APMAP COPE MRPL55 EDDM13 NCSTN PEX26 PRR14 PSMB1 PPIL4 PRPS2 CFAP418 C16orf95 ACBD3 CPT2 WASHC2C RPS27 NDUFS3 DYRK1A MCRIP1 COA3 API5 KLK2
RFX1 COA6 UBXN7 LYSMD1 KLHL22 CHMP4B SEC13 POLR2K NDUFAF1 GATB KCNK5 CYSRT1 SRP19 TSGA10 CCNT1 APLF YARS1 SLC25A6 TOPBP1 SLC36A1 POLR3F NAPG PTCD2 WDSUB1 RERE
ZNF148 NOL9 RNF141 MBTPS2 ERVK3-1 SLC25A11 QSOX1 STAM2 NRXN2 SCRN3 HSPBP1 TRPC4AP CA13 HOXC13 MZT2A FAXDC2 CYB5R5 DHX40 PPIL2 HSPB7 GALK2 TMEM106B TCF12 NKAP MAP3K11
LIG1 SNF8 FST SP2 DOP1A STMP1 FTL CDCA3 TRMT10C STARD7 SERBP1 DYNC1I2 RPP38 RNF20 ZFAND4 ZNF613 HECTD1 PEBP1 GTF2F2 DENR GABPB1 TAF1A LMNA BRAT1 PFKM
SLC75A1 SDHD TTLL1 TBC1D15 RALBP1 DTL BECN1 SLC35F5 MAT1A NUP153 MACO1 CETN3 NUP205 THTPA UBE2Q2 PLEKHM3 C18orf54 NIPA2 ARIH2 ANKHD1 DCAF15 CNPY4 ZNF830 C11orf98 SHLD1
TAP1 ACD MRPS15 R3HDM1 NAT10 LDLR RCC1 WDR13 CTHRC1 NSMCE2 COG2 MRPS35 INO80 CCN1 ZNF501 ANG MRPL37 SGTA OPA1 C2orf68 ERCC3 NAA20 PALS1 NR2C1 SCN9A
SLC25A26 LRRFIP2 FBXO45 UBA52 SMCR8 SYS1-DBNDD2 CCNA2 TARBP2 KDM4D MOSPD3 ZNF677 BAHCC1 TIMM17A ECD LRRC40 UBFD1 ITSN1 FARS2 EIF4ENIF1 GAPVD1 ACBD5 EIF4E FBXL6 HSPA1B ELK4
CCDC137 CCDC102B GMCL1 KRCC1 CDCA7 CPSF1 KCTD16 ARPP19 VAMP4 FKTN TMEM135 ZNF84 RPS21 FTSJ1 ARHGEF1 PLA2G15 GPATCH3 SPOCD1 GNPAT AK2 CDCA7L SNRNP200 CENPBD1P SYT12 MAPKAPK5
EGLN2 FLT3LG GGA1 KEL VTI1A HSPA1A ATXN1L TMEM53 CACNG7 ZNF578 TSPAN16 CIPC ABCB8 PFKL SASS6 PRRT1 ADSS2 VPS33B RALGDS RPTOR ZNF691 RWDD4 ADAT2 C1orf74 PPP1R21
TAF2 TSC1 ZW10 TRMT6 TOR1AIP1 MRPS25 HAGH EPHB6 BCL2L2 ZNF395 FAM131C USP16 UBAP1 PIK3R4 COL15A1 PNPLA4 CC2D1A TADA1 MANSC1 ZRSR2 SYPL1 EIPR1 PSMD1 HBP1 LRP3
TSPYL6 TENT2 PRTFDC1 RTEL1-TNFRSF6B EMC3 SEC11C NGRN ZKSCAN8 UBXN2B ALOXE3 DCAKD NXT2 GALC TAF1C ANAPC1 EMSY ATP13A1 CDK12 TMEM208 LYST ATXN7L2 SLC7A11 ZFAND3 TAS1R1 SMARCAL1
RAB30 KLHL18 ACOX1 RRAGA NUBP2 SNAP29 FKBP3 ZDHHC16 ATP6V1H SPI1 DGCR6L ARL14EP SHPRH HGSNAT GLT8D2 EIF4H ARL8B TMEM234 MOGS KCTD10 LRFN4 LMTK3 UTP25 MIDN CNPY2
MRPL43 CHMP1B NOP58 TMX2 C10orf143 HESX1 MRTO4 YBX1 EIF3A UBP1 LETM2 LZIC SMYD3 ARID4B USP54 ZNF461 TINF2 SPTB DHX29 L2HGDH MAP3K12 IFTAP IARS1 EIF2D PEX7
QTMAN ANKRD42 FGF22 DDOST RABGGTA TBC1D8B ECI2 MACROD1 ARID1A ZNF721 USP31 BORCS8 UTP4 NEK9 SMAD5 PIGY HMBOX1 ZNF576 CHCHD3 ABHD17B PLAA GPN3 FSIP1 PHKA2 SH2D2A
FOXRED1 SMIM26 TIGD1 SLC24A1 DSCAML1 ELP4 TAF3 BPGM SCFD1 BTAF1 UBE2G2 ACAD9 CDC42EP2 RPP14 PDCL STX10 C2CD2L COASY TBL1X TRUB1 UTP23 SMIM12 TRNT1 HAUS6 CLIC1
C1orf52 CSTPP1 METTL18 THBS4 PRRG2 CAB39L CNNM2 ZCRB1 SYNCRIP PWWP3A ARMC8 YWHAQ ITSN2 ANKRA2 MRPL10 THEM4 VAMP3 CCDC77 PRPF6 CRY1 SNX30 NUDT19 BAD HEXA STARD3NL
RPLP2 PIP4P1 GPAT3 AQP9 WDR6 STX16-NPEPL1 TXLNA TIMM21 RPS28 MAU2 PPP1CB HPS4 ST7 CEP250 CDKN2C SMUG1 RAB10 FARSA ZNF526 GLOD4 PSMA2 NDUFA10 TRIM44 RC3H2 PATL2
WASF2 VAMP7 PRIM1 SRSF1 SLCO4C1 MESD PEX6 EIF2S2 GUCD1 TAOK1 KTI12 UBE2I TULP2 EHBP1L1 PLRG1 HPS5 NDFIP2 AHCYL1 KIF14 ARID3A WDPCP MARK3 TEFM ZFP14 TATDN1
ODR4 ZFP92 NOL11 ZC2HC1A ZC3H3 MED6 AGGF1 FRS2 PTCD3 RRN3 ZNF502 IRX5 RAB18 ZNF629 CNOT10 NAA15 IRF2BPL KIAA1958 RANBP6 GATC BUB1 HACD2 EMC2 C6orf89 ARMCX6
SDAD1 FOXRED2 BANF1 ENTPD4 MORN2 ANKRD17 TSLIG2 DRG2 ERLIN2 HES1 ATP6V1C1 ZDHHC4 DPH2 YKT6 COL6A1 ANAPC15 GORAB ECSIT ANXA2 FUZ PARPBP RXRB CETN2 SLC25A4 MKRN3
ATXN7L3 ZNF75A STRIP1 ITGB1BP1 SNX11 GPBP1L1 ZMYM4 EZR CFAP61 MRPS16 ZNF180 PHKB PRMT7 TATDN3 SNRPE SNAPC2 SNX5 MRGBP KBTBD4 KDM5B VPS33A MTMR9 BIRC2 NEK1 PHF12
THAP8 RPL36 BORCS7 HELQ VPS41 EEF1E1 RNF187 NOP16 ZMYM6 ZDHHC6 HMGB1 GNB2 LSM14A UBL5 SLC39A7 NSL1 PRPSAP1 ZCCHC7 ZHX1-C8orf76 MBTPS1 MRPL46 SREK1IP1 CCNJ CYP4V2 RBM39
RXFP4 TRIP13 MIPOL1 BCL7C IFT172 BYSL SEC61B MCMBP C12orf43 TNKS ZNF341 SUFU N4BP2 CENPI S100PBP DHX16 ISLR2 SNX10 RAF1 MCM3 TSPAN18 SERAC1 OCIAD2 PARD3B TKFC
DIAPH3 FAF1 C1orf174 EBNA1BP2 AARS2 TM9SF4 NAB2 LAMTOR1 PTK2B NDUFA2 SP5 TSR2 MISFA SF3B5 PCLAF AP4M1 GRPEL2 SERPINI1 DLL1 NRDC GADD45B SLC25A40 GAR1 HSPB6 UFSP1
CHMP4A LCMT2 LTN1 PIGK EXOC5 TMEM68 DNAJC1 NOL12 CTDNEP1 NELFE LRRC47 INTS1 ZCCHC24 ZNF593 VRK1 MBD3L1 LTA4H TECPR1 SMIM15 ZNF664 CEP95 SDHB EXOC6B STRADA BTD
RITA1 ZNF630 CACYBP DDX60 TPRG1L MRPL9 MRPL53 FAM89B SRP9 ZKSCAN5 ATG3 HES4 CWC27 NPM3 ZNF527 EIF2AK4 TOMM40L RAD18 HUS1 OPN3 FYB2 NHLRC3 GLRA3 COQ7 FDX2
SPTLC1 TCP1 MOCS3 RPL29 BTF3 RPS8 UPF3B POLR1B MACC1 LYPD5 SEC14L1 SLC35A1 GDAP1 PDGFRB ERGIC2 ABTB2 NUDT2 TUBGCP5 GGH FRMD1 DLST NPIPB2 ZBED1 RAB11FIP3 ANKS3
RBM42 EPG5 IZUMO4 RAP1GAP ERCC6L2 SSR3 POLE3 DCP1B TMED1 KCTD21 SLC16A6 FAU FAM204A IFIH1 SPIN1 HFM1 REV1 KLHDC9 SMIM20 ANXA2R SPPL3 NUDT13 ZCWPW2 GNL3L ECE2
RFXANK GSKIP DNAJC2 APOOL SPDYC WDR73 SMIM30 REEP3 VIRMA ATP13A4 RNMT NOP9 CNBD2 MRPL12 ZNF18 DHX35 LTAP1 ANAPC2 PPP1R37 KIAA0753 MRPL39 C4orf46 BUD23 PCCB GOLGB1
RAB1B UBB ERP44 PSMD5 ETAA1 LRIT3 TRAJ30 ALKBH2 MTG2 TUT1 RNF41 PRMT3 MAP2K5 HIBADH EIF3M SMG5 CIMIP5 C8orf33 ZNF182 RWDD1 GAB1 COMMD1 GOLIM4 CLASRP ATP5PB
DYNLT2B GDF15 TAF1D TSLIG1 RNF32 SMG8 LETM1 TMA16 ZNF224 AFMID TMEM67 BBS5 RFWD3 MLKL RINT1 SOHLH2 TBCK DNAAF19 MTMR4 PIGM TANGO6 MEN1 DOK1 TMEM69 RAB27A
UBXN6 AP3M2 TIGD4 GPATCH2 NUP188 SMC2 PSMD12 BRIX1 FIZ1 FBXO38 CSKMT EXOSC1 NDUFA7 IPO4 ARID4A EDN1 MRPL13 CRADD NFE2L2 CENPA RGL2 CLINT1 STK40 CCIN CACNA1F
CDC20 NGLY1 DNAJC7 SEPTIN11 HERPUD2 SLC30A7 SPACA6 PPRC1 GADD45GIP1 SLC39A6 DNLZ GOT2 DPM3 CHD8 CTDSP2 DENND4A SRCAP MIMS1 DERL2 ZNF227 MSX1 PHIP MAN2C1 TFB2M SREK1
BUB1B UQCR10 ITPK1 KIF15 RER1 ASPM ZNF594 EMC7 CLIP2 ALDH2 SEC23IP PIK3C3 CD2AP NDUFS8 SLC17A7 RSAD1 GM2A MEF2A GALE NOC4L IRF7 PLPP6 GLCCI1 SGSM2 ZNF423
GTF2I KCTD5 NYAP1 NDUFS5 TBC1D31 BCS1L IMPACT TRIM52 ZER1 CYP4F22 POLR3A YBX2 MAZ NUP43 PHB2 FIP1L1 ATP6V1G2 TMEM230 RPL18 SLC43A1 SRPRA FOXA3 HLTF CDC37 SKIC3
AP4B1 CEP83 FBXL18 UBE2M FIMP1 WDR70 AAR2 TSEN15 RBM14 NDC80 PEX16 TTLL12 CHPF2 HDAC8 ZNF397 SAP18 MOSMO WDR83 AIDA VTI1B RPS26 RPS23 MFN2 LIMA1 FUBP3
TOGARAM1 BIRC5 LUC7L2 IST1 INO80B OGFOD2 DSE ATP6V1G2-DDX39B REDIC1 SNX19 SLC25A38 VMAC DSCR4 TOMM20 DESI2 ATL2 ZSCAN21 ZDHHC5 TCF3 HPF1 ZNF304 LAPTM4A CEP57L1 PIK3CA ERI3
WIPF2 NAGPA BRIP1 CCNC NDUFAF4 GDAP2 SOCS4 FEM1A MRPS22 TAS2R14 TAF13 YARS2 GTF2E1 COX20 RCAN1 MEIS2 TBC1D13 IER2 CCDC90B PTRHD1 COX19 G6PD ANAPC5 SIRT3 PRPF38B
DECR1 ZNF821 POLR1G CRELD1 KIF20B SLC60A2 SKIC8 APTX TMEM267 RBKS CD22 ZNF684 IRF3 BMF CCDC28A-AS1 ATAD2 DIS3 PUS10 MUL1 DUSP19 BCAS3 POFUT3 SLC6A19 GTF3C1 RWDD2A
TCEAL8 DMAP1 PFDN1 AP5Z1 C1orf159 EIF3E CCDC163 SRRM5 ATPAF2 FCF1 FBXW11 TMEM35B AMER1 MTHFR ARPC5L LUC7L PINX1 LYRM7 TNKS2 WFDC3 WDR82 YTHDC1 VPS11 SEC24A RND2
MRPL19 SPRING MAGEF1 IFT38 SLC38A6 ACSF2 PARP10 TOX4 UCP2 WDR46 WNK1 NAXE FAM76A COX7A2L NEDD8-MDP1 TMA7 CDK5RAP1 MRPL57 DGKA XRCC2 MPI POMT2 COA4 NOL3 IRAK1BP1
MRPL30 PARK7 SLC44A1 FAM50B ZNF33B HIGD2B KIFC2 LRRC28 KIF11 TAL1 SMAP2 MRPL35 GPANK1 PRXL2B SETD9 GYPC SOD2 PDSS2 CEP290 DBR1 EEF1AKMT2 CCAR2 LAMTOR4 LACTB2 RFC3
ANK2 ZNF616 MAGOH SEPHS2 FBXW2 CISD1 AIMP1 MZF1 INVS MED27 SLC2A1 CNST PGS1 MED15 TNIP1 IL5 CDADC1 GART SRP14 PSMG2 EXOSC9 KHDC4 PAFAH2 MORN4 RPP21
RRP36 CCDC107 LRRCC1 KRIT1 TMEM147 SPOUT1 ZBTB14 CKAP5 SUGT1 GSTM4 MAP3K6 MPC2 ATF7 CEP63 RBM18 CDK7 GLT8D1 CENPK ZNF138 TRIM14 ZNF841 ZNF417 PPID OFD1 C11orf71
RPS29 BBS4 SUPV3L1 CR1L ARMC9 GTF3C3 DNAAF8 EXOSC2 ZNF678 DUS2 DDAH1 EHD4 EIF4E2 HEMK1 DYNLRB2 AHSA1 CCNG2 ZNF146 TMEM25 SRRT ARL5B LMOD1 TFB1M ZMAT2 FBXL5
AOC1 PTPN21 SIRT4 CEP57 PKNOX1 PSCA ZNF121 RAP2A DCLRE1C MCEE TTC16 SLC25A36 PAXBP1 KLHL23 POM121 RBM3 RNGTT RPL23 CXCL2 MPHOSPH10 TRAPPC6B ZNF263 KCNMB4 STX17 OR2AT4
CLASP2 KATNB1 ZNF404 NOC3L PIGV RPL7L1 TMEM33 TAB1 PURA UTP15 PPP1R15B PRKDC TRAPPC9 IDH3B C12orf60 GOLGA8B CASKIN2 GLB1L2 H2BC4 MDH1B EMC4 VDAC2 CATSPERD HOMER2 SLC35A4
DIDO1 CABLES2 CDC40 ZNF528 ATF5 ARL5A HADHA RPL6 RNF6 UNC45A ZBTB5 PGBD4 JAGN1 ATG14 FOXP4 RAD51AP1 TANGO2 ZFTRAF1 SMIM13 SPRYD4 MRPS12 GTF2H5 ZNF507 SHCBP1 GATAD1
G3BP1 XRCC4 ARMH1 KMT2B ERAP1 TRIM35 KDM8 UFSP2 TAF9 VARS2 UCHL3 ZNF789 CNIH3 ZSCAN26 HERPUD1 CCDC61 FAAP24 KDM2B PITHD1 TAGLN2 PRDM4 MRPL49 MRPS9 PLAAT1 ARFGEF2
IQCB1 ZNF688 POLE2 NDUFA11 CAPN10 RIF1 ZNF543 NUP98 PRRT3 CCDC59 SNRK ASAP3 GPSM3 SYCP2L PES1 NCBP2 ZNRD2 TRIP4 C6orf120 COA5 DHX38 FGF13 ATP8B3 RNF227 CTNNB1
ENKUR ANKRD23 INO80B-WBP1 UVRAG PRIM2 FBXW8 RNF121 PGAM5 KIF20A EML2 MRPS31 WNT3 MDGA1 NUDT9 ADAR CEP76 YTHDF2 PRRC2C RBM25 IRF2BP1 INPP5B CDYL CMSS1 TMBIM4 TEX22
MEAF6 CIAO3 HNRNPUL2 PSME3IP1 COIL EFCAB14 ZNF35 PIGS SLBP AKAP3 PACS1 SNRPA1 RPL27 DTYMK FASTKD5 FAN1 GNG5 TMEM259 SLC39A14 NME7 CNOT1 PGBD2 ARV1 ATP5F1E THYN1
GABPB2 CCDC169 DTWD1 ADAM15 SNRPB COA8 TAF8 DIABLO UNC50 MBLAC1 MIF CENATAC SIRT6 CSRNP1 BRWD1 CPNE7 WASHC5 RAMAC AP5M1 AURKA CC2D1B RRM1 COX7A2 SLC26A1 CDIN1
CALM2 GCH1 LMBR1 NAA25 SMNDC1 NUCKS1 SKA3 DDX49 NCAPG2 ZNF805 AGBL3 CWC25 MBD5 IFT70A TLR5 PCNX3 ZBTB40 APOBR PHF1 PRELID2 CNTRL UBL7 DYNLT4 TPD52L2 LNP1
ZNF582 AKAP10 CPOX USP28 RAB33B RNF181 PARN TNPO2 YTHDF3 OSGEP CNOT2 ZNF45 HNRNPK SYVN1 SAMTOR EIF1AD CREB3L3 NANP EXT2 CLN3 NSUN6 INTS9 ERMP1 DCAF10 TTBK2
STMN3 MKLN1 GFM2 SAXO1 TTYH1 FRG1 VMA12 NUP214 VCPKMT TIPIN COMMD8 ZNF649 TFIP11 AKIRIN2 PIK3R1 NEK11 GTF2B KLHL7 CD99L2 ZNF346 NCOA4 THAP4 SLC35B2 TXLNG ZCCHC4
POLR2A DNAJC27 INO80C KLHDC4 PPIL6 HEATR5A CCDC88C SLC35A3 PGGT1B CCDC121 FIG4 FAM220A TSLIG3B ADSS1 GPR137 NACC1 UGGT1 THOC1 CNOT9 ANKRD40 ARPC1A UQCRH DCLRE1A CPSF4 POMT1
ALKBH6 OCEL1 ADO CBFB PRDX5 SNRNP35 TPP2 SETD3 KCNJ6 AASDH ZNF239 VPS28 ZNF197 NASP CIAO2B DNM1 OXSR1 GSTCD SLC25A32 INTS14 DNM1L CALM1 RHCE RBM48 EIF2A
ZNF484 ZSCAN22 MYSM1 TNNI3 ZNF32 GGCX MAN1A2 RAB21 WASF1 ZNF296 LDHA FYTTD1 ADAMTS14 FLCN SLC9A8 DHPS SLC35F6 PLA1A RIMOC1 ELF1 NDC1 C15orf40 SACK1F RABGGTB MYCBP2
H2AZ1 HOXB3 DHRSX CATSPER4 IL32 BCL9 NUP88 SENP1 EIF2B1 CRYZ ZNF615 SLC35B1 ZNF768 UBE2Q1 CAGE1 PGAP4 POGLUT2 FBXL9P HECTD3 SH2D6 TMEM43 MASTL ZNF318 HDGF PDSS1
BCL11A PSMB7 ARF5 PPP5D1P MRPL40 MICALL2 ZNF772 WDR55 TMEM187 BRPF1 TMEM258 POLR2D ZAR1L HNRNPH2 TTC21A CPXM2 TSEN54 ECE1 REL REPS1 HOMER1 PFDN4 SNRPD1 MTERF3 MEF2B
TAF10 ISG15 VTA1 ZNHIT1 LPXN PPP1R9B CCNL2 NDUFS4 PARG MDH2 ATRIP CFAP96 METTL2B COPS6 PKP4 COPG2 CSMD3 OTUD3 ADAMTS6 ARL2 MDH1 POMP IGLV3-19 CCDC150 NDUFB9
ANKRD46 MRE11 LDAH DCAF13 TMEM9B MOSPD2 C9orf85 C11orf96 PPP1R8 RPL24 KLRG1 NUDT17 C19orf25 NIBAN1 RBX1 ZFHX2 PSTK KRTAP10-5 PRR3 RTF2 ZNF14 ERH WDR36 ZNF177 TNIK
RMDN3 TMEM101 PRPF38A RRAGC ZNF571 SLC12A2 BCLAF1 WTAP MKKS FKBP1A PIDD1 ATP6V1G1 AFG1L FMC1 IRF2BP2 DEPTOR OBI1 CLCN3 RPS18 DHODH SDHAF2 REEP5 LOC114841037 CITED2 HCFC2
PPP2R3B FBXO8 MITD1 SELENOK MTIF2 DDX28 PPWD1 PPT2 STAM SKIL LYRM4 RBFA GMPPA FEN1 PPP6C POU3F2 CXXC1 EIF4A1 G2E3 PPAT RSPRY1 TMEM177 SF3B3 SH2D4B FBXO15
SRFBP1 PSMD4 COPS2 XKR9 TAF1B CDK11B TTC13 SLC35E3 TBC1D23 RNASE4 RABGEF1 ATP11B RMDN1 C17orf75 TCIRG1 ABCC10 WASHC2A PBXIP1 SIRAL1 VMP1 ZBED8L SERP1 ZNF391 EPB42 HCCS
CCDC102A PSMA4 DCTN1 DYNC2I1 SLC9A6 TMED10 SNRPB2 NDUFB5 ZBTB26 CCNK ONECUT2 SENP5 HNRNPR GATM NLRP1 KMT2D ZNF223 SNRPF CDC42SE1 MCIDAS ZNF786 CBX8 LARP7 ARMH4 ERG28
SLF1 MICOS10 SNX29 VIPAS39 MCOLN1 WDHD1 WDR31 ZNF174 KIF13A CHMP2B OPN4 SND1 IVNS1ABP NUP42 PLBD1 PARS2 ZFYVE1 PDHA1 B4GALT4 RAD17 THAP1 TERF2IP ANKRD11 ZNF774 DDIT3
CEP104 ALG10B TDRD3 HSCB PNO1 PIBF1 BCL7B ANP32B RANBP10 USP30 ZMPSTE24 UROD LMBRD2 DHX33 CRTC2 DDX54 REXO5 TRMT10A DNAJC28 ROMO1 PPFIA1 GABARAPL1 COPS7B RBBP4 ZNF260
ANKFY1 CEP68 C1orf35 SPATA17 BBS10 DUS3L STRADB SLC30A9 FCHSD2 RPL4 EGR3 TOB2 SIL1 UMPS KDM4A IFITM2 CCZ1B EEF1E1-BLOC1S5 MCF2L2 CLNS1A MRPL21 PSMD9 NAA40 USP21 PEX11B
YIPF7 ZNF579 AZIN2 RPA2 PDIA5 TRMU TAB3 TIMM8B SNAP47 DHX57 MBOAT1 RABEP1 NDUFAF5 RANBP2 AURKAIP1 DCTPP1 MAGEB2 MOK GXYLT2 RBBP5 RFLNA ENTPD7 LRRC41 NDUFA5 WASHC3
RNPC3 PNPLA8 NCDN KIAA1143 MRPS18A TUBB4A SBNO1 SFT2D1 ATXN2 CGB2 NUDT1 MAPDA CFAP69 BET1 NMU ITGB3BP MSANTD4 MTTP HMGCR MRPL36 POP4 UBAP2L DBP CWC15 CHML
RIPOR3 METTL13 BLCAP SPRY3 KIAA0586 MVK SSU72 NOM1 ESF1 MGAT2 KBTBD6 ZNF143 BIVM-ERCC5 RBBP9 MED29 CPSF7 USP5 S100A6 RPL36AL COX11 NET1 HK1 ZBTB37 NDUFA3 ENTPD6
TNRC6B EMC1 IQCK ZNF283 YIPF4 IGHMBP2 NUP133 APOM SNAP23 COL4A5 TXNIP CCDC124 GTSF1 COMMD10 ZNF787 ZNF331 UQCC1 GTPBP3 HARBI1 TMEM232 HSD11B1L KIF22 TREX2 TBC1D32 ALG9
THG1L GIN1 RCSD1 NFIL3 TAFAZZIN NDUFC2 AXDND1 MRPS2 RPS9 DZANK1 CAMTA2 TAF11 IREB2 NENF ZNF30 FAM218A COX15 BBS2 CALU EXD1 COL16A1 IL23A CLK3 BICD2 TYW3
PPM1L PPP4R3A ATF7-NPFF HMGN2 CD320 RTRAF KIF17 USP39 RMI1 ZNF12 DAD1 SLC39A9 BMS1 GPR155 PROSER1 RPS4X MRPS11 CHCHD4 FBXO28 SFT2D2 FUBP1 SLC38A12 RPL37 MZT2B XTBD1
AFF4 RELCH EAF1 SHARPIN TMEM18 NHP2 EIF3B QTRT1 IL5RA DLX4 OSBPL8 COG8 RPS17 LAMTOR2 EFHD2 ZNF668 SLC38A10 RARS2 CES2 SLC4A1AP ACAD8 DNAJC30 ADSL DNAAF11 DNAJA2
MECOM GID8 TRIB3 CBL TM7SF3 PIGL TRIM46 ARRB1 SHOC2 CCDC66 DNAJC8 TMEM126A ZNF778 CLPTM1L SLC25A14 COX5B PGM2 TIGD6 EMG1 LCMT1 NTHL1 CLCN6 SIN3B MYL6B NRDE2
ARHGEF37 GINS1 FANCD2 SPACA5 CDKN2AIP SAAL1 ICAM5 VPS9D1 TMPO ALDH6A1 TRMO AP3M1 PARD6A C3orf85 GOPC SNRNP48 AARSD1 KCND2 BLTP2 ARL6IP6 RPL21 WDR86 IMMT VPS26B FCHO2
CCZ1 EI24 FAM228B WDR91 RNF216 DUSP12 ZBTB25 TET1 ICAM4 LYRM2 ZNF567 TARS2 NCK2 TMEM237 WDR18 TVP23B ZNF570 ACTR3B COX7B LRMDA SNRPD3 ZNHIT6 ING4 CYP2E1 P2RX6
USP3 AFF1 AGPAT5 MTERF4 PPIL1 RAD51C ZBTB12 GIPC2 CYB5D1 EYA3 ACCS KIAA0319L AP4E1 DCPH1 WDR53 FNDC3A FOXO3 ZNF791 ZNF250 TTC4 SDF2L1 MRM3 BRD7 RPL17 KIAA1328
BAG5 RTTN TLN1 NCBP1 SMG7 WDR3 NBAS AMBRA1 URGCP RIN3 GNA13 RNF207 PROCA1 TBC1D22B MAP3K10 ARHGDIA H6PD IFI27L1 TIMM10 CHCHD5 SERTAD3 DCAF1 ITFG2 ZSWIM9 UXT
SLC26A6 ARIH1 FAM227B PPP2R5A CEP44 C8orf74 DNASE1 PAK1IP1 USP8 ITGA7 ZNF580 EIF5B CBX2 COX6C TMEM131 DEDD LRPPRC ABCA8 CEBPZ TMUB2 GFM1 SMTN GDF5 ERI2 UBA5
ZSCAN9 IQCC GOLGA3 USP48 LRR1 HYCC2 CNTD1 TTC9B AP1AR TMED9 TMEM248 SELENOW ECHDC1 TMCO4 ZNF205 NCOA3 NDUFB7 PRPF31 MIX23 PCID2 NUP210 MRPL3 RPS15 AURKC RABL3
DMAC2L S100A2 ZNHIT2 AGK RNF151 RILPL2 MICOS10-NBL1 TUBGCP3 NMRAL1 MRPS7 SMARCC2 CIAO1 ING5 POLR2C SNAPIN ZBED11 GRWD1 NDOR1 XRN2 THUMPD3 LCORL SOS1 LRRC8C SLC68A1 C19orf47
CEP162 TMEM184C CUL4A LRRC59 CREBL2 FKBP14 ASB7 RINL RBM27 POGZ CDC37L1 SRGAP3 MAT2A ADPRS ZC3H6 MED9 SF3A3 PCYT1A ASCC3 SMARCD2 SLC45A4 PPP2R3C RNF214 SFSWAP STX8
ZC3H18 ZSCAN30 POLR3B MAVS KCTD9 PLS1 TIMMDC1 ZDHHC3 ANKIB1 HDAC1 CCR1 SNX8 CELF3 G0S2 C6orf62 FIS1 SPTAN1 DPH6 ZKSCAN2 EFCAB7 PEMT BLOC1S1 TXNDC17 ZKSCAN4 AMIGO1
ATXN2L CDC73 ILF2 AFG2B SLC25A25 EXOSC10 WDR76 NME1 RPRD1B MED8 NAF1 URB1 TSSC4 RPS2 PRR11 STOX1 CSE1L SGO1 SIKE1 ZNRF3 ABCC5 AP1S2 TRUB2 ATP5MF-PTCD1 BAG1
LYN MARK4 ACOT8 SLX9 PLAAT4 TRAJ29 GID4 UQCC4 IWS1 DYNC2LI1 GLA SRSF11 PIH1D2 CHCT1 KDM5C PEX14 HMOX2 LEMD3 DNAJC19 CTC1 LRRC58 MTRES1 SNU13 ARFIP1 ILK
MEX3A CAMKMT ATAD3B CCT8 NARS2 MRPL22 DGLUCY CHPT1 CFAP144 MFAP3 ATG5 FANCI ZC3H13 ARHGAP40 DNAAF10 OTUD7B MED17 PBX2 STK11IP AAAS
